Kinase: ALK (ALK receptor tyrosine kinase)
Species: Homo sapiens
Database: KEA3, GTEx.coexp library
Content: genes co-expressed with the kinase across GTEx samples

Co-expressed genes (300):
ABHD8, ABI2, ACOT7, ADGRA1, ADGRB3, AGAP1, AGBL4, AHI1, AMZ2P1, ANKRD34C-AS1, AP2B1, ARHGAP33, ARHGAP36, ARL3, ASIC4, ASTN1, ATAT1, ATCAY, ATG13, ATP13A2, ATP6V0A1, ATP6V0E2-AS1, ATP8A2, B4GAT1, B9D1,
BAALC-AS2, BAIAP3, BBS5, BEX1, BEX2, BEX3, BEX4, BEX5, BMERB1, BRD3OS, BRSK1, BSCL2, BTRC, C1orf216, CADPS, CALM2, CALY, CASD1, CCDC181, CCDC184, CCDC92, CDIP1, CDK20, CDK5R2, CELF3,
CELF4, CELF6, CEP126, CEP15, CFAP36, CHD5, CHRNB2, CHST8, CLCN6, CNGA3, CNTNAP2, CNTNAP5, COL11A2, COL9A2, CPEB1, CPT1C, CRMP1, CSRNP3, CSTPP1, CTNNA2, CTXN2, CXXC4, DCLK2, DCTN1, DCX,
DISP3, DLGAP2, DNAJC18, DNAJC6, DNAL1, DRD2, DSCAM, DZIP1, DZIP3, ELAVL2, ELAVL4, ENOX1, ERC2, ERI3, ERICH3, EVI5L, FAM131A, FAM163A, FAM169A, FAM184A, FAXC, FBLL1, FBXL2, FBXO2, FNDC9,
FXYD6, GABRA3, GABRB3, GAD1, GAP43, GDAP1, GDI1, GET1, GNAO1, GNAZ, GNG4, GPR173, GPR19, GPR50-AS1, GPR61, GPRASP2, GPRASP3, GRIK5, HABP4, HAR1B, HDGFL3, HMGCLL1, HTATSF1, ICA1L, IDS,
IFT27, IGSF1, INA, INPP5F, IQCE, JAKMIP3, KCNC2, KIAA0408, KIF1A, KIF3A, KIFAP3, KNCN, KSR2, L3MBTL1, LHFPL4, LINC00237, LINC00269, LINC00632, LINC01201, LINC01574, LINC02282, LRRC4B, LRRC4C, LRRTM3, LRRTM4,
MAGEF1, MAGEH1, MANEAL, MAP2, MAP6, MAP9, MAPK10, MAPRE3, MEAF6, MIAT, MOAP1, MORN4, MPP2, MRFAP1, MSI1, MYEF2, MYT1L, NAALAD2, NACAD, NALF1, NAP1L5, NAT14, NAT16, NCAM2, NEXMIF,
NGB, NGRN, NIM1K, NLRP1, NOL4, NORAD, NRCAM, NRG3, NRSN1, NRSN2, NYAP1, P4HTM, PACRG, PAK3, PAXBP1-AS1, PCDHB1, PCSK1N, PHF21B, PHYHIPL, PIN1, PJA1, PLD3, PLPPR4, PLPPR5, PNCK,
PNMA1, PNMA2, PNMA3, PNMA8A, PNMA8B, PODXL2, POU1F1, PPP2R2B, PRL, PRR36, PSD, PTPRD-DT, PTPRN, PTPRN2, RAB28, RAB3C, RAB6B, RADX, REEP2, RHBDD2, RIIAD1, RIMBP2, RNFT2, RPRD1A, RTBDN,
RUFY3, RUNDC3A, SARAF, SCG2, SCG3, SCG5, SCN3A, SCN3B, SCOC, SERP2, SEZ6L2, SGSM2, SHISA9, SHISAL1, SIX6, SLC22A17, SLC25A14, SLC35F1, SLC4A8, SLC6A17, SLC7A14, SLIT1, SMIM17, SNPH, SORCS3,
STK32C, STMN3, STUM, STX1A, SYN3, SYNGAP1, SYNGR3, SYP, SYT13, SYT16, SYT17, SYT5, TAGLN3, TCEA2, TCEAL2, TCEAL5, TCEAL6, TCEAL7, TERF2IP, TMEM130, TMEM179, TMEM196, TMIE, TNK2, TNPO2,
TPH2, TRO, TTBK1, TTC3, TUB, TUBB3, UCHL1, UNC13A, UNC5D, UNC79, USP11, VAMP2, VWC2L, WDR17, WDR7, ZBTB8B, ZDHHC22, ZER1, ZFHX2, ZFR2, ZNF428, ZNF667, ZNF667-AS1, ZSCAN1, ZSCAN18
